# Brain expression cluster 1: Neurons - Mixed function

Organism: Homo sapiens
Source: Human Protein Atlas

Genes (348):
ZNF215, JPT1, HK1, SEZ6L, GPR68, SLC6A15, TMEM63C, TSPYL5, PISD, ACACA, MAPRE3, GPR45, PHLPP2, DYNC1I1, HEY1, CHAC2, TMEM183A, MAEA, C2CD4A, HMCES, SHOC2, CENPT, RUNDC3B, INAFM1, NKRF,
STRADA, MCUR1, CORO2A, BEX5, MAP1LC3A, INPP5F, CACNA2D2, FAF2, TCP11L1, TMEM179, PXDNL, TTC39A, ARHGDIG, C12orf43, LARP1, FNDC10, B4GALT6, ADGRL3, MCFD2, SLC2A3, NAP1L5, FRS3, SCN3A, TRIB3, VWC2L,
KRT81, SLC12A1, HS6ST2, URGCP, ATP6V0D1, GNG4, RNF175, LNP1, SNRPN, RTL8C, TAFA5, CYP24A1, TECPR1, USP20, PABPC1L2B, CLIP3, AC213203.2, RNF128, PGAM1, ACOT7, NLGN4X, NALF1, PODXL2, SLC5A8, ISCU,
GFRA1, SNAPC5, TMEM200C, LIN52, FAM216A, CTXN2, ZDHHC18, LRRC24, SPINDOC, CSMD2, SLC25A44, GSK3B, ZYG11B, TECTA, SLC22A14, ENSG00000256500, MAGEE1, DCUN1D4, SGCZ, KANTR, DNAJC5, NALF2, ZNF25, ELMOD1, B4GALT5,
ATP13A2, ADAR, RAB9B, JAG2, L1CAM, GDAP1L1, HUWE1, LIN7B, BLOC1S6, CCDC184, GLTPD2, PIGZ, PLD6, ARG2, LASP1NB, HAS1, KCNJ6, ENSG00000249319, SNX10, PIP4P1, FAM234B, B3GALNT1, ZNF860, KLHL11, ARMC6,
RNF8, CCNE1, GALNT16, EPB41L1, CORIN, HPCAL1, SMIM12, PNMA6A, NSG1, PGAP4, SLC2A11, CARMIL3, SUV39H1, SLC35B4, KIF3A, SLC1A4, NXPH1, FAM156A, PSME3, ISCA1, TTPAL, SERGEF, TRPC5OS, ZFP92, MBOAT7,
ZNF280B, CLASP1, FARSA, ENSG00000272980, RAB3B, TRAV38-2DV8, GRIN3A, TSPYL4, DCPH1, CDRT4, FAM110B, RBM11, USP5, WNK3, LYSMD2, TCEAL6, ESYT2, GPRASP1, EAF1, PAFAH1B1, BICDL1, AC213203.1, XK, NHS, BMPR2,
CC2D1A, PPM1F, CHAC1, MICOS10, SLC25A25, PLEKHM3, UAP1, CELF4, CLSTN3, UCHL1, OR4F21, HABP4, REEP1, CADM3, MRPS17, GPR173, PCYOX1L, SYNGR3, CALY, SMIM10L2A, HPRT1, DOK4, CDS2, PNMA8B, RAB6D,
AMER1, UBE2Q1, SPRED3, PFDN4, KLF12, KCNIP1, TRPC5, OR2W3, GJD3, OR51B4, SPIN3, RTL1, KCNA3, PCDH15, SNU13, STUB1, GPR26, KCNE2, RNF41, AGPAT1, NAP1L3, GRIPAP1, RGMB, RAC3, DUSP26,
FBLL1, PRRT4, RPS6KA6, TUB, GNAS, CDIPT, GALR2, ENPP5, PRPF19, STAR, SMIM10L2B, NMNAT2, ARMCX4, PCDHAC2, GDF6, OR51Q1, RAB3C, YRDC, ZBTB8B, MAST1, TBC1D25, PRKAR1B, NRSN1, FBXL2, RDH13,
ACAN, UBFD1, HSPA4L, SGSM1, ITGA3, ZFYVE27, AMACR, OR51B2, TRAP1, GPR176, DCAF12L2, HTR1D, L3MBTL1, ATCAY, SMIM18, UCK2, FZR1, PABPC1L2A, SAE1, PNMA3, DYNLT3, AP3D1, TUSC2, SLC7A14, C19orf12,
CYP4A11, XTBD1, GDF9, CLDN12, NKIRAS1, TCEAL2, IRGQ, SLC8A3, ATMIN, MANEAL, PRKACA, LORICRIN, ARMS2, TCF25, VSTM5, HCN3, MGAT4C, DNAJA4, SSU72, SUSD1, MUC3A, CTH, TEX47, ATP6V0E2, OR2T8,
LAMTOR3, IFNL4, CELF6, OTUD5, HARS1, STMN2, MYLK4, ERICH5, RFK, SSX3, SCAMP1, ELAVL2, AKR1E2, NYAP2, ANKRD50, SLC41A2, SMIM17, TDRD12, UNC119, SHC2, F7, CAPNS1, OR51M1, ALDH5A1, CSNK1D,
AQP11, RNF113A, DENR, HSFY2, MAGEE2, SEPTIN6, FAM133A, TMEM196, BSCL2, UBR4, TMEM35A, H2BC26, SLC7A4, PTPRN, CYB561, NIPSNAP1, MLLT11, TRO, XPR1, NDUFAF2, ANKRD7, PIF1, HSDL1
